GO term: RNA ligase (ATP) activity
Species: Gallus gallus
Database: Gene Ontology annotations
Description: Catalysis of the reaction: ATP + (ribonucleotide)n-3'-hydroxyl + 5'-phospho-(ribonucleotide)m = (ribonucleotide)n+m + AMP + diphosphate.
Identifier: GO:0003972
Parent terms: is a RNA ligase activity
Aspect: molecular function
Evidence codes: IEA electronic annotation

Genes annotated directly (1):
- RLIG1 (RNA 5'-phosphate and 3'-OH ligase 1): enables, IEA
